Organism: Homo sapiens
Source: Enrichr library DisGeNET
Set type: genes associated with a disease
Resource: https://www.disgenet.org

Genes (28):
CDK4, ESR1, MTOR, PIK3CB, PIK3CG, EDN1, MT1E, TP53, RUNX2, CDK6, CXCR4, NLRP12, VEGFA, PIK3CA, PARP1, CD274, BRCA2, BECN1, WDTC1, AKT1, CYP19A1, MET, UGT1A1, AR, COL11A2,
ERBB2, MMP2, PIK3CD

Set: Stage IV Breast Cancer AJCC v6 and v7
